# SLC25A6

Organism: Homo sapiens
Source: Enrichr library huMAP
Set type: proteins that physically interact with the named protein or belong to its complex
Resource: http://proteincomplexes.org/

Genes (15):
- RPS4X (ribosomal protein S4 X-linked)
- RPS3 (ribosomal protein S3)
- RPL21 (ribosomal protein L21)
- RPS9 (ribosomal protein S9)
- RPL13 (ribosomal protein L13)
- RPLP2 (ribosomal protein lateral stalk subunit P2)
- RPL30 (ribosomal protein L30)
- RPL14 (ribosomal protein L14)
- RPS25 (ribosomal protein S25)
- RPL27A (ribosomal protein L27a)
- RPL3 (ribosomal protein L3)
- RPL11 (ribosomal protein L11)
- RPS15 (ribosomal protein S15)
- RPL22 (ribosomal protein L22)
- RPL10 (ribosomal protein L10)
